Disease: ischiocoxopodopatellar syndrome
Species: Danio rerio
Database: Alliance of Genome Resources disease annotations
Description: A dysostosis characterized by hypoplasia or aplasia of the patellas and various anomalies of the pelvis and feet that has material basis in heterozygous mutation in the TBX4 gene on chromosome 17q23.2.
Identifier: DOID:0111382
Synonyms: congenital coxa vara, patella aplasia and tarsal synostosis; coxopodipatellar syndrome; coxo-podo-patellar syndrome; coxopodopatellar syndrome; ICPPS; ischiocoxopodopatellar syndrome with or without pulmonary arterial hypertension
Parent terms: is a autosomal dominant disease; is a synostosis; is a Coxa Vara
Evidence codes: IEA electronic annotation

Associated genes (1):
- tbx4 (T-box transcription factor 4): implicated via orthology, IEA based on TBX4 (Hsa)
